N-Heptylformamide
Homo sapiens, Probes & Drugs

Targets (5):
- ADH1A (alcohol dehydrogenase 1A (class I), alpha polypeptide): biochemical pActivity 5.44
- ADH1B (alcohol dehydrogenase 1B (class I), beta polypeptide): biochemical pActivity 6.48
- ADH1C (alcohol dehydrogenase 1C (class I), gamma polypeptide): biochemical pActivity 4.92
- ADH4 (alcohol dehydrogenase 4 (class II), pi polypeptide): biochemical pActivity 4.96
- ADH7 (alcohol dehydrogenase 7 (class IV), mu or sigma polypeptide): biochemical pActivity 6.13
